Organism: Homo sapiens
Source: Harmonizome dataset HMDB Metabolites of Enzymes
Set type: metabolite
Association: protein-metabolite associations by manual literature curation
Measurement: association by literature curation

Genes (2):
- CYP3A4 (cytochrome P450 family 3 subfamily A member 4)
- AOX1 (aldehyde oxidase 1)

Set: Famciclovir
2-Amino-9H-purine in which the hydrogen at position 9 is substituted by a 4-acetoxy-3-(acetoxymethyl)but-1-yl group. A prodrug of the antiviral penciclovir, it is used for the treatment of acute herpes zoster (shingles), for the treatment or suppression of recurrent genital herpes in immunocompetent patients and for the treatment of recurrent mucocutaneous herpes simplex infections in HIV infected patients. (Chemical Entities of Biological Interest Ontology, CHEBI_4974)
Link: http://www.hmdb.ca/metabolites/HMDB14570
